Organism: Mus musculus
Source: miEAA, miRWalk GO mature

microRNAs (13):
- mmu-miR-181a-5p
- mmu-miR-9-5p
- mmu-miR-149-5p
- mmu-miR-7b-5p
- mmu-miR-362-5p
- mmu-miR-26a-5p
- mmu-miR-30e-5p
- mmu-miR-223-3p
- mmu-miR-301b-3p
- mmu-let-7b-5p
- mmu-miR-181b-5p
- mmu-miR-503-5p
- mmu-miR-19b-3p

microRNA set: GO0004197 cysteine type endopeptidase activity
